Gene set: PMC11647701-JHA2-5-1243-s015.xlsx-RUNX1-Gene_Name_RUNX1
Species: Homo sapiens
Database: Harmonizome dataset Rummagene Transcription Factor Associations 2026
Study: PMC11647701
Set type: transcription factor
Association: gene-transcription factor associations from automated text-mining of biomedical literature
Measurement: association by text-mining

Genes (81):
- ACP3 (acid phosphatase 3)
- ACY3 (aminoacylase 3)
- AKR1C3 (aldo-keto reductase family 1 member C3)
- ALOX5AP (arachidonate 5-lipoxygenase activating protein)
- AZU1 (azurocidin 1)
- CD34 (CD34 molecule)
- CD36 (CD36 molecule (CD36 blood group))
- CD63 (CD63 molecule)
- CLC (Charcot-Leyden crystal galectin)
- CPVL (carboxypeptidase vitellogenic like)
- CRABP1 (cellular retinoic acid binding protein 1)
- CSTA (cystatin A)
- CTSG (cathepsin G)
- CTSL (cathepsin L)
- CYBB (cytochrome b-245 beta chain)
- DEFA3 (defensin alpha 3)
- ELANE (elastase, neutrophil expressed)
- ENO2 (enolase 2)
- ERG (ETS transcription factor ERG)
- FAU (FAU ubiquitin like and ribosomal protein S30 fusion)
- FBP1 (fructose-bisphosphatase 1)
- FBP2 (fructose-bisphosphatase 2)
- FCER1G (Fc epsilon receptor Ig)
- FCN1 (ficolin 1)
- FHIP1B (FHF complex subunit HOOK interacting protein 1B)
- FHL1 (four and a half LIM domains 1)
- FOXO1 (forkhead box O1)
- GBP4 (guanylate binding protein 4)
- GNAL (G protein subunit alpha L)
- H1-0 (H1.0 linker histone)
- H2BC21 (H2B clustered histone 21)
- HMGA2 (high mobility group AT-hook 2)
- HNMT (histamine N-methyltransferase)
- HPS5 (HPS5 biogenesis of lysosomal organelles complex 2 subunit 2)
- IFI30 (IFI30 lysosomal thiol reductase)
- IL4I1 (interleukin 4 induced 1)
- ISG20 (interferon stimulated exonuclease gene 20)
- ISYNA1 (inositol-3-phosphate synthase 1)
- KYNU (kynureninase)
- LGALS3 (galectin 3)
- LSP1 (lymphocyte specific protein 1)
- LYZ (lysozyme)
- MACROH2A2 (macroH2A.2 histone)
- MNDA (myeloid cell nuclear differentiation antigen)
- MPO (myeloperoxidase)
- NCF1 (neutrophil cytosolic factor 1)
- NCF4 (neutrophil cytosolic factor 4)
- NPC2 (NPC intracellular cholesterol transporter 2)
- NPM1 (nucleophosmin 1)
- OPTN (optineurin)
- P4HB (prolyl 4-hydroxylase subunit beta)
- PALM2AKAP2 (PALM2 and AKAP2 fusion)
- PDE4D (phosphodiesterase 4D)
- PDK1 (pyruvate dehydrogenase kinase 1)
- PRKCD (protein kinase C delta)
- PROM1 (prominin 1)
- RAD51B (RAD51 paralog B)
- RBPMS (RNA binding protein, mRNA processing factor)
- RGS10 (regulator of G protein signaling 10)
- RNASE6 (ribonuclease A family member 6)
- RPL36AL (ribosomal protein L36a like)
- RPN1 (ribophorin I)
- S100A11 (S100 calcium binding protein A11)
- S100A8 (S100 calcium binding protein A8)
- S100A9 (S100 calcium binding protein A9)
- S100P (S100 calcium binding protein P)
- SAMHD1 (SAM and HD domain containing deoxynucleoside triphosphate triphosphohydrolase 1)
- SERPINB10 (serpin family B member 10)
- SERPINB9 (serpin family B member 9)
- SLC2A5 (solute carrier family 2 member 5)
- SOD2 (superoxide dismutase 2)
- SPTBN5 (spectrin beta, non-erythrocytic 5)
- SRGN (serglycin)
- TCF4 (transcription factor 4)
- TMEM143 (transmembrane protein 143)
- TMEM263 (transmembrane protein 263)
- TMT1B (thiol methyltransferase 1B)
- UBASH3B (ubiquitin associated and SH3 domain containing B)
- UTS2 (urotensin 2)
- VIM (vimentin)
- ZNF302 (zinc finger protein 302)
